Organism: Bos taurus
Source: Gene Ontology annotations
Aspect: biological process
Evidence codes: IBA biological aspect of ancestor; IEA electronic annotation; ISS sequence or structural similarity

Genes annotated directly (4):
- SYS1 (SYS1 golgi trafficking protein): involved in, IBA
- CORO7 (coronin 7): involved in, IEA; ISS
- AP4M1 (adaptor related protein complex 4 subunit mu 1): involved in, ISS
- KLHL20 (kelch like family member 20): involved in, ISS; IBA

Genes annotated directly: involved in, IEA (5):
AP1AR, DOP1A, DOP1B, EPS15, RAB14

GO term: Golgi to endosome transport
The directed movement of substances from the Golgi to early sorting endosomes. Clathrin vesicles transport substances from the trans-Golgi to endosomes.
Identifier: GO:0006895
Synonyms: Golgi to endosome vesicle-mediated transport; TGN to endosome transport; trans-Golgi to endosome transport
Parent terms: is a post-Golgi vesicle-mediated transport; is a cytosolic transport
